Compound: CHEMBL112640
Species: Homo sapiens
Database: DSigDB
Evidence: Therapeutic Target Database

Inhibitor (4):
CHRFAM7A, CHRNA4, CHRNA7, CHRNB2
